Drug targets in DrugBank (Homo sapiens), drug, status and target genes

S-Ethyl-N-Phenyl-Isothiourea (experimental): NOS3, NOS1
S-Isopropyl-Isothiourea (experimental): NOS3
Sapropterin (approved): NOS3, TH, PAH, TPH1
Se-Ethyl-Isoselenourea (experimental): NOS3
Tilarginine (approved): NOS3
LY-3039478 (status not stated): NOTCH1, NOTCH4
Setanaxib (status not stated): NOX4
Ecabet (status not stated): NOXO1
Tosedostat (status not stated): NPEPPS, LTA4H
Amyl Nitrite (approved): NPR1
Ataciguat (status not stated): NPR1
Isosorbide dinitrate (approved): NPR1
PL-3994 (status not stated): NPR1
Ularitide (status not stated): NPR1
Erythrityl tetranitrate (approved, experimental): NPR2, NPR1
Nesiritide (approved): NPR2, NPR1, NPR3
Vosoritide (approved): NPR2
Cysteamine (approved): NPY2R, SST
Obinepitide (status not stated): NPY4R, NPY2R
TM30339 (status not stated): NPY4R
Peptide YY (3-36) (status not stated): NPY5R, NPY4R, NPY1R, NPY2R
Velneperit (status not stated): NPY5R
3-(HYDROXYMETHYL)-1-METHYL-5-(2-METHYLAZIRIDIN-1-YL)-2-PHENYL-1H-INDOLE-4,7-DIONE (experimental): NQO1
3-Hydroxymethyl-5-Aziridinyl-1methyl-2-[1h-Indole-4,7-Dione]-Propanol (experimental): NQO1
5-Methoxy-1,2-Dimethyl-3-(Phenoxymethyl)Indole-4,7-Dione (experimental): NQO1
Bishydroxy[2h-1-Benzopyran-2-One,1,2-Benzopyrone] (experimental): NQO1
Duroquinone (experimental): NQO1
ES-936 (experimental): NQO1
RH-1 (experimental): NQO1
(3S)-3-hydroxy-1-methyl-2,3-dihydro-1H-indole-5,6-dione (experimental): NQO2
5,8-dimethoxy-1,4-dimethylquinolin-2(1H)-one (experimental): NQO2
Caricotamide (status not stated): NQO2
Casimiroin (experimental): NQO2
Tretazicar (status not stated): NQO2
SR-9009 (experimental): NR1D2, NR1D1
SR-9011 (experimental): NR1D2, NR1D1
1,1,1,3,3,3-HEXAFLUORO-2-{4-[(2,2,2-TRIFLUOROETHYL)AMINO]PHENYL}PROPAN-2-OL (experimental): NR1H2
Benzenesulfinic acid (experimental): NR1H2
(2E,4E)-11-METHOXY-3,7,11-TRIMETHYLDODECA-2,4-DIENOIC ACID (experimental): NR1H3, RXRB, NCOA2
1-BENZYL-3-(4-METHOXYPHENYLAMINO)-4-PHENYLPYRROLE-2,5-DIONE (experimental): NR1H3, RXRA
